Gene set: neuroticism
Species: Homo sapiens
Database: Harmonizome dataset GeneRIF Biological Term Annotations
Description: Disorders in which the symptoms are distressing to the individual and recognized by him or her as being unacceptable. Social relationships may be greatly affected but usually remain within acceptable limits. The disturbance is relatively enduring or recurrent without treatment. (Experimental Factor Ontology, EFO_0004257)
Set type: biological term
Association: gene-biological term associations from literature-supported statements describing functions of genes
Measurement: association by literature curation

Genes (25):
APOE, BDNF, CHRNA3, CHRNA5, CNR1, COMT, CRHR1, DAOA, DRD2, DRD4, GABRA2, GRIN2B, HTR2A, MAOA, MCPH1, MDGA2, NR3C2, OR1A2, P2RX7, PDE4D, PENK, SLC6A4, SNTB1, TMPRSS9, XBP1
